SLC35B3 (Homo sapiens): relations recorded in MSigDB transcription factor motif sets

SLC35B3 has its expression controlled by ELK1; FOXO4; GABPA; GABPB2; MAF; NRF1.